DNAJC5G (Homo sapiens): relations recorded in curated interaction databases

DNAJC5G interacts with BAG6 (BioGRID) [PMID 33957083]; ECH1 (BioGRID) [PMID 33957083]; LTV1 (BioGRID) [PMID 33957083]; NBN (BioGRID) [PMID 33957083]; RAB3GAP2 (BioGRID) [PMID 33957083]; RANBP3 (BioGRID) [PMID 33957083]; SEC24C (BioGRID) [PMID 33957083]; TXNL1 (BioGRID) [PMID 33957083]; UBL4A (BioGRID) [PMID 33957083].